Organism: Mus musculus
Source: Gene Ontology annotations
Aspect: biological process
Evidence codes: IBA biological aspect of ancestor; IDA direct assay; IEA electronic annotation; IMP mutant phenotype; ISA sequence alignment; ISO sequence orthology; ISS sequence or structural similarity

Genes annotated directly (8):
- Abcd1 (ATP-binding cassette, sub-family D member 1): involved in, IMP PMID:26108493
- Elovl6: acts upstream of or within, IDA PMID:11567032
- Hacd1 (3-hydroxyacyl-CoA dehydratase 1): involved in, ISS; IBA; ISO
- Hacd2 (3-hydroxyacyl-CoA dehydratase 2): involved in, ISS; IBA; IEA; ISO
- Hacd3 (3-hydroxyacyl-CoA dehydratase 3): involved in, ISS; IBA; IEA; ISO
- Hacd4 (3-hydroxyacyl-CoA dehydratase 4): involved in, ISS; IBA; IEA; ISO
- Pecr (peroxisomal trans-2-enoyl-CoA reductase): acts upstream of or within, ISA PMID:10811639
- Tecr (trans-2,3-enoyl-CoA reductase): involved in, ISS; IEA; ISO

Further genes annotated to more specific terms (7):
- Elovl3
- Hsd17b12 (hydroxysteroid (17-beta) dehydrogenase 12)
- Elovl2
- Elovl5
- Elovl7
- Elovl1
- Elovl4

GO term: fatty acid elongation
The elongation of a fatty acid chain by the sequential addition of two-carbon units.
Identifier: GO:0030497
Parent terms: is a fatty acid biosynthetic process
Child terms with annotated genes: fatty acid elongation, saturated fatty acid (8); fatty acid elongation, unsaturated fatty acid (7)
